heparanase activity
Macaca mulatta, Gene Ontology annotations

Catalysis of the endohydrolysis of (1->4)-beta-D-glycosidic bonds of heparan sulfate chains in heparan sulfate proteoglycan.

Identifier: GO:0030305
Parent terms: is a hydrolase activity, hydrolyzing O-glycosyl compounds
Aspect: molecular function
Evidence codes: IEA electronic annotation

Genes annotated directly (1):
- HPSE (heparanase): enables, IEA
